# Granulomatous Disease, Chronic, X-Linked

Organism: Homo sapiens
Source: DisGeNET, all sources
Class: Disease or Syndrome

Score 0.3 or more (3):
- CYBB (cytochrome b-245 beta chain)
- CYBA (cytochrome b-245 alpha chain)
- G6PD (glucose-6-phosphate dehydrogenase)

Score 0.1 to 0.3 (2):
DECR1, MT-CYB

Score below 0.1, mostly text-mined (37):
- CD34 (CD34 molecule)
- NCF1 (neutrophil cytosolic factor 1)
- ATN1 (atrophin 1)
- AAVS1 (adeno-associated virus integration site 1)
- CAT (catalase)
- IFNG (interferon gamma)
- NCF2 (neutrophil cytosolic factor 2)
- NCF4 (neutrophil cytosolic factor 4)
- ABCB1 (ATP binding cassette subfamily B member 1)
- ROS1 (ROS proto-oncogene 1, receptor tyrosine kinase)
- SRY (sex determining region Y)
- TBC1D9 (TBC1 domain family member 9)
- NOX1 (NADPH oxidase 1)
- ADA (adenosine deaminase)
- BAX (BCL2 associated X, apoptosis regulator)
- CEL (carboxyl ester lipase)
- CSF2 (colony stimulating factor 2)
- DMD (dystrophin)
- HBG2 (hemoglobin subunit gamma 2)
- IL1A (interleukin 1 alpha)
- IL1B (interleukin 1 beta)
- IL4 (interleukin 4)
- CXCL8 (C-X-C motif chemokine ligand 8)
- MPO (myeloperoxidase)
- NGFR (nerve growth factor receptor)
- PLN (phospholamban)
- PNN (pinin, desmosome associated protein)
- XK (X-linked Kx blood group antigen, Kell and VPS13A binding protein)
- IKBKG (inhibitor of nuclear factor kappa B kinase regulatory subunit gamma)
- TNFSF13B (TNF superfamily member 13b)
- SLC27A5 (solute carrier family 27 member 5)
- DUOX2 (dual oxidase 2)
- NOX4 (NADPH oxidase 4)
- NOX3 (NADPH oxidase 3)
- DUOX1 (dual oxidase 1)
- PARP9 (poly(ADP-ribose) polymerase family member 9)
- PLB1 (phospholipase B1)

UMLS: C1844376
